# PMC5752532-oncotarget-08-109436-s004.xlsx-Cancer Vs Normal-up-Apoptosis

Organism: Homo sapiens
Source: Enrichr library Rummagene signatures
Set type: gene sets mined from supplementary tables of open-access papers
Resource: https://rummagene.com/

Labelled up (15):
APAF1, BID, CHUK, DFFA, DFFB, FADD, IL1A, IRAK1, PIK3CD, PPP3R1, TNFRSF10A, TNFRSF10B, TNFRSF10C, TNFRSF10D, TNFSF10

Study: PMC5752532
